microRNA set: Foxl2
Species: Mus musculus
Database: miEAA, miRTarBase mature

microRNAs (4):
mmu-miR-465a-3p, mmu-miR-465c-3p, mmu-miR-465b-3p, mmu-miR-133b-3p
